3-methylglutaconic aciduria type 8
Saccharomyces cerevisiae S288C, Alliance of Genome Resources disease annotations

A 3-methylglutaconic aciduria that has material basis in homozygous mutation in the HTRA2 gene on chromosome 2p13.1.

Identifier: DOID:0070000
Synonyms: 3-methylglutaconic aciduria type VIII; 3-methylglutaconic aciduria type VIII, MGCA8; MGCA8
Parent terms: is a autosomal recessive disease; is a 3-methylglutaconic aciduria
Evidence codes: IEA electronic annotation

Associated genes (1):
- NMA111 (Nma111p): implicated via orthology, IEA based on HTRA2 (Hsa)
